# PMC4700926 F1

Organism: Homo sapiens
Source: Enrichr library PFOCR Pathways 2023
Set type: genes read from a pathway figure of a published paper
Resource: https://pfocr.wikipathways.org/

Genes (11):
ATG10, ATG12, ATG13, ATG16L1, ATG3, ATG5, ATG7, BCL2, LAMP2, TBC1D2, UVRAG

Study: PMC4700926
